Organism: Caenorhabditis elegans
Source: Gene Ontology annotations
Aspect: cellular component
Evidence codes: IBA biological aspect of ancestor

Genes annotated directly (1):
- K05C4.5 (WD_REPEATS_REGION domain-containing protein): part of, IBA

GO term: t-UTP complex
A protein complex that forms a subcomplex of the 90S preribosome and is required for the subsequent assembly of the rest of the preribosome. In S. cerevisiae, it is composed of Utp5p, Utp4p, Nan1p, Utp8p, Utp9p, Utp10 and Utp15p.
Identifier: GO:0034455
Synonyms: Nan1p-containing subcomplex of 90S preribosome
Parent terms: is a nuclear protein-containing complex; part of nucleolus
